# removal of superoxide radicals

Organism: Danio rerio
Source: Gene Ontology annotations
Aspect: biological process
Evidence codes: IBA biological aspect of ancestor; IEA electronic annotation; ISS sequence or structural similarity

Any process, acting at the cellular level, involved in removing superoxide radicals (O2-) from a cell or organism, e.g. by conversion to dioxygen (O2) and hydrogen peroxide (H2O2).

Genes annotated directly (6):
- cygb2 (cytoglobin 2): involved in, ISS
- prdx1 (peroxiredoxin 1): involved in, IBA
- sod3b (superoxide dismutase 3, extracellular b): involved in, IEA
- sod1 (superoxide dismutase 1, soluble): involved in, IBA
- cygb1 (cytoglobin 1): involved in, ISS
- mb (myoglobin): involved in, ISS; IBA

Identifier: GO:0019430
Synonyms: cellular detoxification of superoxide radicals; removal of O2-; removal of oxygen free radicals
Parent terms: is a superoxide metabolic process; is a cellular oxidant detoxification; part of cellular response to superoxide
